Organism: Homo sapiens
Source: ChEA3 tissue library, fibroblast
Content: genes co-expressed with the factor in samples of this tissue

Co-expressed genes (300):
RP11-310N16.1, OLA1P3, PTP4A2, LCA5L, ACTL11P, LGSN, YBX1P3, SYTL4, HNRNPA1P67, RP3-340B19.2, TNPO3, RP11-96C23.11, FAM209B, CDK5RAP1, LYPD5, JRK, RP11-77H9.1, RP11-208P4.1, VDAC1P4, ADRA1A, FGF13, PDE1B, CAMKMT, RP11-64B16.2, CASP16P,
AGAP12P, EIF1, RP11-567M21.3, ZSCAN25, USP9YP4, FKBP14, ZFP14, MTATP6P27, NWD1, RBMX2P3, RP11-481K16.2, CA13, CEACAM8, ABCC6, FTLP6, BDH1, LYZ, KLK2, SPRYD7, ADAMTSL2, PRAM1, CCDC62, CLDN16, GOLGA8R, FAM78A,
AC019109.1, ZRANB3, LCN15, LDLRAD1, FTLP2, LA16C-431H6.6, KLHL27, C1orf167, RPS13P2, CA5A, ATP1B4, HSPE1P10, RP11-124D2.7, LINC00933, FAAP20, RP11-480I12.9, PANO1, TCHP, A4GALT, CDH17, FAM186A, TRIM16L, TMPRSS11BNL, EXOC3L2, TOP6BL,
FFAR2, MSI1, RP11-624J6.2, KLK10, RIT1, SLC6A20, NFYC, CSNK1E, CYP4B1, RILPL1, LRRC49, SGTB, FRRS1L, TVP23C, TMEM266, PHOX2A, HCAR1, NOS1, POU6F1, PTPN3, RPL23AP57, SLC26A8, DIS3L, SLC36A3, FAAP24,
KCNK3, SMIM14, MYOZ3, RNASEH1, AC074019.2, VDAC3, B3GNT5, RNF125, KHDC1, ADARB2, ZNF90, AIRIM, RP11-234A1.1, EMC3-AS1, TSLIG3C, RP11-15G8.1, ZNF785, SCRG1, TMEM145, TMEM78, ZNF660, MAP3K13, BST1, MAGI2, SHE,
PRR13P5, RHOXF2, ZNF630, GATAD1, BCORP1, RDH13, SLC52A1, RP11-483G21.3, UBE2FP2, UBAP2, TRPM8, ZNF736P10Y, ZNF431, RP11-290I21.2, ACAD8, AC092933.4, CLNK, TAFA1, TARS3, RP11-809N15.3, BCL2L14, GLCCI1, CSPG4P12, FAM161B, CDHR4,
SLC2A5, ELOCP33, RPS6P20, AC110926.4, C8orf48, RP11-231P20.6, GPR37L1, ZGRF1, OSGEP, ZC3H12B, E2F2, KRTAP9-6, LCN12, KCNJ11, DDX51, SLC23A3, TRABD2A, SPATA31A7, RPS11P6, AACS, DNAI4, AC009967.3, C3orf62, RABL2B, AC016712.1,
F2RL3, HAMP, RP5-961K14.2, FTLP3, HAVCR2, CTRL, MRI1, CH507-9B2.9, SLC60A1, YPEL1, ART3, LYRM7, CHST9, PABIR3, RAB27A, GCNA, AIPL1, PTGES3L, MFSD2B, CX3CL1, LRRC37A2, ATG9B, CTXND1, PRSS27, RP11-6J24.3,
ACTR3C, WFDC8, GRAMD4P3, LAT2, RPAIN, RP11-162A23.5, TVP23B, H2AZP3, LCTL, CCDC171, CHCHD5, ASB11, FCRL2, DIPK2B, ZBTB3, CYP1A2, INKA2, RCSD1, PGA3, PTCHD1, CREG2, ZNF611, RAD9A, GAL3ST1, APOBEC3G,
MRPL46, CTD-2542C24.2, HNRNPR, KLHL26, PDILT, MS4A7, LAMP3, DCDC1, ZNF275, RPS6KL1, HDAC6, L3MBTL2, MPV17L, VPS11, PPP1R37, KLHL20, AC156455.2, RP11-488C13.1, ACTG1P9, GPRASP3, POU5F1B, IAPP, RP11-753C18.8, ZMYND10, MSH5,
TMPRSS3, SYTL1, LLPH, CA1, APC2, AC016582.2, HSFY2, SMARCAL1, HEATR3, RP11-566K19.12, SFXN2, PPP5D1P, FRMPD1, CFI, MED18, ZNF793, PIF1, LRRC25, RP11-270M14.1, GALNT9, VPS33B, CRYGS, CDK11A, RTP1, CCDC198,
AP000347.2, ZNF554, CD96, MRPL49P1, CCDC144BP, SPN, ZNF345, KLHL35, MTF1, RPL21P106, CPAMD8, SRSF12, PSTPIP2, KARS1P3, ARPIN, CTD-2521M24.4, APOL6, RP11-176H8.3, MRPS33, RP11-80H18.3, HAP1, SLC35F5, RP11-382D8.5, MLIP, ENTPD1

Transcription factor: GRHL1 (grainyhead like transcription factor 1)
